BHLHA9 (basic helix-loop-helix family member a9)
Homo sapiens, ChEA3 tissue library, other lower GI

Content: genes co-expressed with the factor in samples of this tissue

Co-expressed genes (300):
DEFB123, ARF1P1, RP5-1004I9.2, RP11-552O4.2, AC093166.3, NPM1P10, RPS26P54, RP11-336N8.2, WFDC10B, RPSAP22, RP11-335E14.1, CUBNP2, CBX1P3, SEBOX, NPM1P48, RP11-609L23.2, NDUFB9P1, CDC37P1, RP11-388K12.3, HUS1B, RP11-667F9.1, RP11-72K17.2, RP11-588D3.1, RPS15AP17, ADAM5,
SMARCE1P3, RP11-432N13.2, TMEM95, DBF4P1, RP6-159A1.2, AC097523.1, LA16C-60G3.7, RPL23P11, DNAJA1P3, NPM1P49, HMGN1P15, PCNAP1, ZMYND19P1, NPM1P32, TUBAP4, RPL21P110, PPIAP9, FHP1, MRPS36P1, MYL6P4, RHOQP2, AC007325.1, HMGN2P19, RPL23P2, RHEBP1,
BFSP2, RP1-317E23.6, RP11-43D4.2, CTBP2P6, RP11-510I6.2, RP13-488H8.1, PHB1P4, SEPTIN7P3, AGGF1P10, AC010677.5, RP11-308D16.1, RP11-526K21.2, RPL18AP16, RP11-420L9.2, RP11-175P19.2, IMMP1LP1, H3P44, NPM1P51, YBX1P1, RPP25, RPS20P33, MRAP, IL27, AC012512.1, ATP5F1CP1,
SPA17P1, RP13-401N8.3, SLC25A25, RP11-468E2.2, RP11-214O14.1, RP1-272E8.1, MICOS10P3, RP3-323K23.3, GS1-259H13.7, HNRNPA1P27, AC009022.1, RP11-98E6.1, AC108925.1, RP1-278E11.3, OR2AG1, AC079834.1, PIPSL, RGS16, LA16C-60H5.7, SNN, ANP32AP1, HPDL, WHR1B, RP11-384B12.2, TM2D2,
RPL32, LY6G6E, DPH2, GTF3A, ST3GAL3, ALOX15B, RPSAP50, HNRNPUP1, RP11-163E9.2, WFDC13, EIF3LP2, KCNIP3, RP11-69L16.5, FAM90A25P, POM121L7P, SYDE1, RPL5, AC017081.1, AC017081.3, POU5F1P4, DTYMK, RP11-516A11.1, H3C9P, VN1R53P, RPL23,
ARHGAP22, GM2A, CIB4, AC018442.1, RP4-669P10.19, UTP14A, RPSAP29, AC144530.1, ARHGAP1, BMS1P9, KLHL33, RPL35A, PDCD7, ACTP1, LINGO2, XXBAC-BPG248L24.12, COQ5, AC008810.1, AL135745.1, RACK1, MRPL9, RP11-760D2.13, RPL10, ASB13, RPL7P8,
RP11-136C24.3, RP11-244F12.1, CTC-260F20.3, AC021106.1, RPL18AP15, CNPY4, RPL17P26, OGFOD1P1, SHPK, COLEC11, ROR2, NDRG3, CAGE1, TH, AC012501.3, ASH2L, NECAP2, RP11-302B13.5, LMCD1, FAM20A, RPL37A, RAMP3, CH17-140K24.8, HCRTR2, PPIL1,
RP11-794C22.2, IMPDH2, SCARA5, HSPE1P2, CHCHD10, UNC93B3, VSTM1, SNX11, CHI3L2, CTD-2008P7.5, MRPL13, SUDS3P1, UBE2L6, OXER1, CDKN2C, SLC35F6, LY6D, BICD2, MTAPP2, NPB, KLHL25, JMJD4, DDX28, TEFM, BMS1P11,
RP13-672B3.2, SUMF1, ATPAF2, RS1, RPL36A, CENPO, RPL7P38, RP11-100N21.1, APTX, SLC67A1-AS, MARK4, HCG4, RP11-108O10.8, RPL22L1, EEF1DP3, PRPS1, RPL7P31, ZNF587P1, ZBTB12BP, RP11-553N16.1, PET117, NOLC1, S100A4, TIMMDC1, VEGFB,
KRT85, BLMH, RRP9, LSM3P3, FAM228A, PDLIM2, FANCG, CHST14, OPRL1, FNDC4, PRSS21, KPTN, TRIP6, NOC2LP1, PPIE, TRBV7-3, ZNRD2, RP11-477G18.2, RP5-860F19.8, DTD1, ZNF777, RPL7P13, CALCA, KCNAB3, PPFIA2,
CREM, TOR1A, RP11-577H5.1, NIT2, RP11-501C14.9, NDUFAF8, EIF2AK4, RP11-73M18.2, TRPC4, PCCB, STAR, LGALS12, ZBTB16, KRT84, AC008268.2, PMS2P5, SNRPA1, RPL41, PRPF19, HIVEP3, BOD1, RHOQP1, TGIF2, SPRYD3, TCP1P1,
KRABD3, RPS10P20, GPATCH4, SEC61B, URM1, SLIT3, RPL5P26, RBM42, BRK1, RP1-22N22.1, PROCR, GPBAR1, NTRK1, KCNK4, IFT46, PXDC1, TCEAL4, MRPS22, HNRNPA3P15, RPSAP43, MLH1, CDH3, H3P6, RP11-61L23.2, SUGCT
